Transcription factor: ZNF492 (zinc finger protein 492)
Species: Homo sapiens
Database: ChEA3 tissue library, hematopoietic
Content: genes co-expressed with the factor in samples of this tissue

Co-expressed genes (300):
KRTAP19-11P, CST12P, RP11-541G7.4, RP11-32B5.5, TRBV22OR9-2, KRTAP12-2, RP11-802H3.1, CTD-2008P7.7, OR3A5P, NEK4P1, TAAR9, RP11-444C12.1, RP11-12N13.2, APOA4, AC009237.10, OR9I3P, RP11-138C24.2, CTB-14A14.1, RPL23AP34, OR11J2P, ATE1OSP, CSNK1G3, RP5-1114G22.1, RP11-19J5.1, BCL2L12P1,
AC079781.8, CABP2, OR1G1, TMEM235, MACC1, C2orf72, RP11-143H17.1, RNF6P1, SPAG6, IGLVIV-66-1, RP11-1137G4.4, TRABD2A, LTN1, DCDC1, RP11-794P6.2, OR52E4, HLFP1, GML, ZNF442, SLCO1A2, HPRT1P2, L1TD1, KRTAP10-11, VSTM1, RP11-546B8.6,
MTCO1P51, MEPCE, ATP6V0CP3, OOSP2, RYR2, RP11-312B18.1, OR7E10P, RP11-815I22.1, VIPR2, MTCO1P6, PPY2P, EIF4E1B, AC003682.17, CCT6A, COL6A4P1, EPO, RP11-672F9.1, ZNF786, IGBP1P1, SUMF1, RP11-108M12.2, PITX3, ANGPTL8, LECT2, MYH4,
KCNG4, VN1R104P, EIF4BP4, FKBP4P7, RP11-287J9.1, FOXK1, CCDC172, RP6-191P20.3, RP11-545A16.3, ADAM30, RP11-540D14.8, RP11-415H23.4, CTC-327F10.1, RP5-890O15.3, TM2D3, EPHA3, TRGVA, GALNTL5, RP11-395C17.1, COL20A1, ZNF429, C2CD3, SLC5A4, DCLRE1A, CYP21A1P,
DNAAF1, RP11-529A4.4, SERAC1, RP11-81H14.4, FBXO24, CNTNAP3B, ATP6V1G1P6, PEDS1, RP11-26H16.4, RP11-12A20.7, CRPPA, CTD-2568A17.1, ADGRG2, NPHS2, ZC3H14, TRAV23DV6, CTD-2623H2.7, MTG2, SAMD4A, NEK10, RP11-204E4.4, SLC25A47, POTEC, WDR83, OR5K2,
POTEB2, RP11-313I2.7, PRSS38, GOLGA6A, SENP8, RP11-119H12.3, GPHB5, FGFR2, PCDHA4, WFDC1, RP11-327P2.7, RP11-212D3.2, NUBPL, ZNF829, PNPLA4, PTPN14, RP11-382D8.5, CYSLTR1, ZNF530, RP11-1100L3.4, RP11-402K9.1, HNRNPA1P62, KLF8, RP4-655L22.4, RP11-98P2.1,
FAM74A4, BMAL2, SUMF2, KRTAP12-3, SLC14A2, HCN4, ZNF471, TVP23A, CD22, GOLGA6D, FBLIM1, KIR3DX1, RP11-163O19.8, CHEK2P5, DNAJC15, RIMS2, GCK, NOPCHAP1, PROSER3, SYTL2, CNTNAP3, AAK1, CYP1A2, ADAMTS4, NEU3,
PDE6A, LTO1, SCIN, FAM170B, EPCAM, ADAMTSL3, AC156455.2, SLC6A16, PDP2, PSAT1P4, NME7, CDC20B, FBXL18, IGHVII-30-43, RPAP2, NCAN, SOX13, FRK, AMN1, RP11-323I15.2, C5AR2, RP11-536C10.3, BARX2, TRIM4, SCN3B,
ARMC9, AC008565.1, DACT3, INSL6, POTEB, SFTPB, ZNF485, HAUS1P3, NPRL3, CYP11B1, CA5A, NINJ2, COX6CP3, ITIH5, FCF1P6, RP11-484L7.1, RP11-2J18.1, PYGM, SSTR2, TUBB8P4, RPL31P47, ANKS4B, ZNF519, RP11-46H11.2, GLB1L3,
MPV17L, EBF2, ZNF43, ARPIN, MDS2, SLC3A1, DBP, USP9YP9, RP11-473P24.2, RP11-325O24.2, PNMA2, GFOD2, FAM228B, CTSLP2, SIKE1, ZNF554, RP11-29H23.5, LIPG, PGBD4, NME5, ANKRD30B, RP11-22C8.1, SORCS1, HAMP, BCAM,
TNFRSF19, OR7E122P, ZNF599, HINFP, KIAA1328, MIPOL1, PIPOX, TBL1XR1, RP11-467J12.4, RP11-111M22.2, OR6C71P, TSPAN10, PRAMEF17, SCAMP4, C9orf57, RP11-486A14.1, GJC1, PLEKHH1, MARVELD3, ABAT, THEM7P, LRAT, LRWD1, CHFR, UPB1,
LGI1, SCD5, FER1L5, ASF1A, SNX29P2, TSLIG3C, MOCOS, DRAXIN, CNTLN, STAC2, NOTCH4, ATP1B2, WNK3, DPY19L2P1, GTF2IP7, SYNPO2L, MOBP, GHR, ZBTB8B, RP11-286N22.8, MGAT4C, ATP6V0D2, HUNK, SULT2A1, CNDP1
